# pancreatic agenesis

Organism: Homo sapiens
Source: GenCC gene-disease validity submissions

Genes (2):
- PDX1 (pancreatic and duodenal homeobox 1): supportive (autosomal recessive, Orphanet) PMID:8988180
- PTF1A (pancreas associated transcription factor 1a): supportive (autosomal recessive, Orphanet) PMID:24212882

Identifier: MONDO:0009832
